Organism: Mus musculus
Source: MSigDB 2026.2.Mm, Mammalian Phenotype Ontology

Members (165):
2310061I04Rik, 9630013A20Rik, Abcd1, Acbd5, Actl6b, Adam22, Adgrg6, Afg3l2, Aire, Akr1c14, Arsa, Asah1, Aspa, Atp8a2, Atrn, Bace1, Bcas1, C3ar1, Cacna2d2, Cadm3, Canx, Ccdc39, Ccr10, Cd19, Cd300lf,
Cd36, Cd4, Cd59a, Cd86, Cd8a, Cfap276, Chd7, Cisd2, Cln6, Cln8, Cnp, Cntnap1, Coq9, Cp, Csf1r, Cx3cr1, Cxcl10, Cxcr2, Cyth1, Ddit4, Dhtkd1, Dock8, Dst, Edaradd, Eef1a2,
Egr2, Eif2b5, Enpp6, Epb41l3, Erbin, Ermn, Fa2h, Fas, Fasl, Fga, Fgd4, Fig4, Foxg1, Fyn, Gabbr1, Gal3st1, Galc, Gars1, Gdap1, Gfap, Gjb1, Gjc2, Gjc3, Gnpat, Gnptab,
Gpr17, Grid2, H2-D1, Hmbs, Hpn, Hspg2, Htt, Ifnb1, Ifngr1, Igf1, Il1b, Il6st, Kcnj10, Kif14, Lama2, Lama4, Lamc1, Large1, Lgi4, Lingo1, Litaf, Lmna, Lpin1, Mag, Mal,
Map1b, Mbp, Mgat5b, Mmp12, Mmp9, Mobp, Morc2a, Mpz, Mtmr2, Myd88, Ncald, Ndrg1, Nefm, Nkx6-2, Npc1, Nrcam, Nrdc, Nrg1, Opa1, Pah, Pdgfra, Pex7, Pitpna, Plp1, Pmp22,
Pou3f1, Ppard, Ppm1l, Prf1, Prkab1, Prx, Psap, Ptpn6, Ptprc, Ptpre, Ptprz1, Qki, Reep1, Rsph9, Scarb2, Scn8a, Scyl1, Sh3tc2, Slc12a6, Slc17a5, Slc25a12, Slc33a1, Sox10, Sptbn4, Stmn1,
Susd4, Tenm4, Tert, Tg, Thap1, Tlr2, Tnfrsf21, Tpp1, Tubb4a, Tyrobp, Ugt8a, Vps54, Zfp24, Zfp365, Zfp488

Gene set: MP_ABNORMAL_MYELINATION
any anomaly in the process by which myelin sheaths are formed and maintained around neurons; oligodendrocytes in the brain and spinal cord and Schwann cells in the peripheral nervous system wrap axons with compact layers of their plasma membrane
Exact source: MP:0000920
